GO term: cell-cell adhesion mediator activity
Species: Dictyostelium discoideum
Database: Gene Ontology annotations
Description: The binding by a cell-adhesion protein on the cell surface to an extracellular component of a different cell, to mediate adhesion of the cell to another cell.
Identifier: GO:0098632
Synonyms: cell-cell adhesion molecule; protein binding involved in cell-cell adhesion
Parent terms: is a cell adhesion mediator activity
Aspect: molecular function
Evidence codes: IDA direct assay

Genes annotated directly (1):
- csaA (cell adhesion molecule): enables, IDA (part of aggregation involved in sorocarp development) PMID:3320049
